# negative regulation of cardiac muscle tissue regeneration

Organism: Sus scrofa
Source: Gene Ontology annotations
Aspect: biological process
Evidence codes: IEA electronic annotation

Any process that stops, prevents or reduces the frequency, rate or extent of cardiac muscle tissue regeneration.

Genes annotated directly (1):
- CDKN1A (cyclin dependent kinase inhibitor 1A): involved in, IEA

Identifier: GO:1905179
Synonyms: down regulation of cardiac muscle tissue regeneration; down-regulation of cardiac muscle tissue regeneration; downregulation of cardiac muscle tissue regeneration
Parent terms: is a negative regulation of developmental growth; is a regulation of cardiac muscle tissue regeneration
Regulates: negatively regulates cardiac muscle tissue regeneration
